microRNA set: cellular response to luteinizing hormone stimulus
Species: Homo sapiens
Database: miEAA, miRPathDB GO Biological process mature

microRNAs (1):
- hsa-miR-148b-3p
